epidermolysis bullosa acquisita
Homo sapiens, Harmonizome dataset DISEASES Text-mining Gene-Disease Association Evidence Scores

Set type: disease
Association: gene-disease associations from automated text-mining of biomedical literature
Measurement: association by text-mining

Genes (39):
COL7A1, CD79A, COL17A1, DSG1, LAMA3, FLII, DSG3, MATN1, FN1, DST, C1orf167, LAMC2, LAMC1, NID1, C3, LAMB2, FCGR2B, DSP, COL4A2, CFP, COL4A6, SRRM1, PPL, C5AR1, NCF1,
FCGRT, RAPGEF1, LPP, COL4A4, COL4A1, ID3, ITGB4, WARS1, ITGA6, MBL2, CDSN, COL4A3, HSP90AA1, F8
